Disease: autosomal recessive craniometaphyseal dysplasia
Species: Danio rerio
Database: Alliance of Genome Resources disease annotations
Description: A craniometaphyseal dysplasia that has material basis in homozygous mutation in the GJA1 gene on chromosome 6q22.
Identifier: DOID:0080802
Synonyms: CMDR; craniometaphyseal dysplasia, autosomal recessive type
Parent terms: is a autosomal recessive disease; is a craniometaphyseal dysplasia; is a Crouzon syndrome
Evidence codes: IEA electronic annotation

Associated genes (2):
- gja1a (gap junction protein alpha 1a): implicated via orthology, IEA based on GJA1 (Hsa), Gja1 (Mmu)
- gja1b (gap junction protein alpha 1b): implicated via orthology, IEA based on GJA1 (Hsa), Gja1 (Mmu)
